Organism: Macaca mulatta
Source: Gene Ontology annotations
Aspect: biological process
Evidence codes: IBA biological aspect of ancestor; IEA electronic annotation

Genes annotated directly (3):
- RAD50 (RAD50 double strand break repair protein): involved in, IBA
- TEP1 (telomerase associated protein 1): involved in, IBA; IEA
- XRCC3 (X-ray repair cross complementing 3): involved in, IBA; IEA

Genes annotated directly: involved in, IEA (5):
- SMC6 (structural maintenance of chromosomes 6)
- BRCA2 (BRCA2 DNA repair associated)
- NSMCE2 (NSE2 (MMS21) homolog, SMC5-SMC6 complex SUMO ligase)
- RAD51C (RAD51 paralog C)
- RAD51 (RAD51 recombinase)

Further genes annotated to more specific terms (3):
ERCC4, XRCC1, ERCC1

GO term: telomere maintenance via recombination
Any recombinational process that contributes to the maintenance of proper telomeric length.
Identifier: GO:0000722
Parent terms: is a telomere maintenance; is a mitotic recombination
Child terms with annotated genes: telomeric DNA-containing double minutes formation (3)
